Organism: Rattus norvegicus
Source: Rat Genome Database, Mammalian Phenotype annotations

Genes whose perturbation gives this phenotype (1):
- Tmem67 (transmembrane protein 67): PMID:11095650; PMID:15052665

Phenotype: increased urine osmolality
increase in the amount of ions in the urine compared to the normal state
Identifier: MP:0008055
Parent terms: is a abnormal urine osmolality
